Angioedema
Homo sapiens, Harmonizome dataset CTD Gene-Disease Associations

condition similar to urticarai but with swelling occuring in a lower layer of the dermis as well as in the subcutis (Experimental Factor Ontology, EFO_0005532)

Link: http://ctdbase.org/detail.go?type=disease&acc=MESH:D000799
Set type: disease
Association: gene-disease associations by manual literature curation
Measurement: association by literature curation

Genes (589):
PLAT, HLA-DRB1, HLA-DPB1, XPNPEP2, ALB, HLA-DQB1, TNF, REN, CASP3, IL6, CYP3A4, AGT, TGFB1, ABCB1, IL1B, BCL2, CCL2, NOS2, PTGS2, VEGFA, SLC22A2, ABCB11, EDN1, CYP2C9, FOS,
CXCL8, MMP2, NPPA, MPO, IL10, IL4, BAX, RELA, IFNG, MAPK1, NOS3, MAPK3, IL1A, PPARG, CAT, CDKN1B, NR3C1, FAS, VCAM1, CDKN1A, CASP8, ICAM1, NFKB1, KCNH2, ABCC2,
SOD2, CASP9, MMP9, DDIT3, FASLG, IL2, COL1A1, ACE, CYP3A5, CYP2C8, CCND1, CCL3, SLC22A1, SPP1, NPPB, JUN, AKT1, IL5, IGF1, CYP2D6, TIMP1, SLC22A7, EGFR, CYP1A2, CCN2,
MYC, NFKBIA, UGT1A1, BDNF, SLC15A1, CYP1A1, STAT3, HMOX1, INS, ABCC1, MAPK8, PTGS1, AGTR1, PRL, RB1, CTNNB1, TP53, ADIPOQ, SELL, DUSP1, EGR1, SLC22A9, ADRB1, TIMP2, NR1I2,
CYP2C19, GSK3B, LEP, COL3A1, BIRC5, MAPK14, BCL2L1, SOD1, GSTP1, POMC, HSD11B2, CYBA, CYBB, KNG1, MMP3, CXCL1, PPARA, ABCC3, CLU, PCNA, SERPINE1, ABCC4, ADRB2, STAR, NCF1,
CXCL10, PARP1, ACTA2, MMP1, FOXO1, SCD, HPGD, CASP7, CDK2, NGFR, FN1, MMP13, CCL5, F3, NFE2L2, SELP, MYH7, NGF, CYP19A1, ATP2A2, PLA2G4A, CXCL2, G6PD, NR1I3, AKR1C3,
GCLM, TLR4, NQO1, CSF2, CRH, CCND3, PPARGC1A, ABCG2, SLC15A2, BDKRB1, SELE, CALCA, CYCS, S100A9, SLC22A3, ID2, CASP6, SLC22A5, UCP2, TIMP3, ATP1A1, IL12B, VIM, FADS2, CEBPB,
F2, NOX4, HSPA5, CFLAR, ALDH1A1, ODC1, UGT2B17, CDK4, PPP1R15A, TH, FASN, EDNRB, OXT, SLC2A3, LDLR, TAGLN, GSTM1, EIF4EBP1, SLC22A8, SLC22A6, SERPINA3, CCNE1, NOX1, FSHB, XBP1,
MKI67, EGF, HGF, IGFBP1, AR, POSTN, ATF4, CD36, CAMK2A, HMGCR, IL18, CAV1, CD44, APOE, IGF1R, BNIP3, GJA1, FABP4, CYP1B1, XDH, PRKCE, FGF2, PENK, S100A8, RPS6KB1,
AIFM1, COL1A2, GPX2, AKR1C1, THBS1, AGTR2, MYH6, GFAP, PDE4B, GPX1, MAP2K2, PLIN2, ASNS, KCND3, PPP3CA, IGF2, HSPA1A, CDH1, TAC1, HSPD1, PGRMC1, POR, LHB, TGFB2, HDC,
HIF1A, MYL9, HMGB1, GSTT1, DES, GAL, NPHS1, FKBP5, SMAD7, CRP, CCNA2, HERPUD1, CYP2E1, CCND2, HSPA8, IL12A, AKR1C2, TUBA1A, ADRB3, CAPN2, AVP, CTSB, LCN2, LOX, NR0B2,
SLC22A11, PTEN, H2AX, GDF15, SPARC, CPT1A, CES2, PPARD, JUND, C3, PDGFB, CX3CL1, CCNB1, TNFSF11, MCL1, NR3C2, SLC12A3, PKM, TNFRSF10B, TNFRSF11B, ITGA2, CASP1, CD86, RHOA, PTK2,
IL13, UNG, CCNG2, UGT2B7, TGFA, HSF1, TGFB3, ECHS1, CYP11B2, TLR2, NOS1, APP, TNFSF10, UGT1A10, SLC6A4, GH1, KLF4, GCLC, GCG, IGFBP3, ANGPTL4, IL2RA, VCAN, OLR1, DUT,
MTOR, HRH1, LSS, UGT1A8, CKM, NRP1, BID, INSIG1, IL1RN, NPY, HSPA1B, PER1, ME1, TYMP, CYP2B6, AHR, INSR, MAP2K1, INHBA, MMP14, PRLR, GADD45A, TXNRD1, DRD2, SLC16A1,
FOSB, PLAUR, E2F1, ATF3, FDFT1, HMGCS1, ARC, BDKRB2, UGT1A6, EIF4E, RPS6KA1, PMAIP1, ANGPT2, RYR2, BACH1, HRAS, TFRC, FOSL2, RPS6, AQP2, PPP1R1B, MTUS1, CCL20, CREB1, CTSD,
SQSTM1, ACVR1B, TGFBR2, SAT1, SERPINH1, ESR1, ACE2, CP, CDKN2C, PRKAA1, TJP3, JAK1, HTR2A, GNAI2, UCK2, ARNT, LPL, ACADL, FADD, SLC8A1, BMAL1, SERPINB2, MT1A, BCL2L11, SCN1B,
AP1S1, UGT1A3, KDR, RXRA, ALAS2, IGFBP2, ABCA1, SMAD4, RRM2, TEX261, CCNB2, KCND2, KCNA5, BTG1, CREM, GSTM2, YWHAE, GSTA2, SLC2A4, NAT1, REL, BAK1, MSMO1, MAOA, SLC2A1,
CNR1, CAMKK2, PPBP, CCL11, CFTR, NUPR1, CD40LG, FAAH, PCK1, CBR1, CYP51A1, MBP, RBL2, DNAJB1, SULT1A1, BAD, TRIB3, GATA4, BMP7, DBI, EIF5, GNAS, ABCB4, BMP4, CCNC,
SLC5A3, SMPD1, HPN, FOXO3, GPT, DHFR, CDK5, COL4A2, SERINC3, PRDX2, SLC3A2, FBXO32, SREBF1, IGFBP5, GLDC, PDGFA, PRNP, FADS1, EDNRA, PDPK1, SLC23A2, NME2, SHMT1, GSR, STC2,
KLF5, FOSL1, SLCO2A1, BMP2K, MT1X, AKT2, TAT, CASP2, ANG, ABCC5, PHYH, HSD11B1, PLG, SERPINC1, ABL1, CAMK4, COL4A1, LDHB, CHRNA4, GSTA1, HSPB1, CA2, PRKCB, STMN1, CALM1,
SLC30A1, SMAD3, APAF1, NCF2, HTR2C, CSF1, CEBPA, PSAT1, ALOX5, RAC1, GAP43, HSD17B4, CHUK, SRM, DEPP1, GUCY1B1, IRAK1, FBLN1, PTGES, FST, APOB, CCL4, TRIM28, WIPI1, GRB7,
WARS1, FABP1, ACO2, CCNG1, ACTG2, CYP27B1, AGAP3, RPS6KA3, TBX21, PLTP, CCN1, IRS1, GEM, ANXA1, IL3, TEK, HTRA1, S100A4, EPAS1, COLEC12, PPP1R2, TRIM63, SMAD2, CKB, GAD1,
LIF, TNNI3, CYP2J2, RFC3, SARS1, SEMA3F, HBB, G0S2, ERP29, VDR, CDC6, JUNB, SOCS3, GPLD1, CYP11A1, ITPR1, APOA1, TDG, PF4, MMP10, VASP, ADIPOR2, MCM6, FDPS, FKBP1B,
FOXP3, FZD5, KCTD12, EIF2S1, EIF2AK3, THRA, CYP3A7, HSPE1, A2M, MAP1LC3B, EGR3, CRY1, RHOB, CHEK1
